Disease: autoimmune lymphoproliferative syndrome type 3
Species: Drosophila melanogaster
Database: Alliance of Genome Resources disease annotations
Description: An autoimmune lymphoproliferative syndrome that has material basis in homozygous mutation in the PRKCD gene on chromosome 3p21.
Identifier: DOID:0110119
Synonyms: ALPS3; autoimmune lymphoproliferative syndrome type III; AUTOIMMUNE LYMPHOPROLIFERATIVE SYNDROME, TYPE III CAUSED BY MUTATION IN PRKCD; PRKCD-RELATED CONDITION
Parent terms: is a autosomal recessive disease; is a common variable immunodeficiency; is a autoimmune lymphoproliferative syndrome
Evidence codes: IEA electronic annotation

Associated genes (1):
- Pkcdelta (Protein kinase C delta): implicated via orthology, IEA based on PRKCD (Hsa)
